Structure: PDEsoR
Species: Caenorhabditis elegans
Database: WormBase anatomy annotations
Description: Socket of PDE
Identifier: WBbt:0004368
Parent terms: is a posterior lateral right ganglion; is a PDE socket cell; part of postdeirid sensillum right

Genes expressed here (7):
- inx-12 (Innexin-12): WBPaper00034741
- tkr-1 (putative G-protein coupled receptor tkr-1): WBPaper00002318
- ztf-6 (Zinc finger protein ztf-6): WBPaper00053268
- ram-5 (ZP domain-containing protein): uncertain, WBPaper00004197
- ptr-10 (SSD domain-containing protein): WBPaper00031917
- unc-129 (BMP-like protein unc-129): WBPaper00003139
- unc-53 (Adapter protein unc-53;Calponin-homology (CH) domain-containing protein): WBPaper00005353
